chemokine (C-C motif) ligand 21 binding
Homo sapiens, Gene Ontology annotations

Binding to chemokine (C-C motif) ligand 21.

Identifier: GO:0035758
Synonyms: CCL21 binding
Parent terms: is a C-C chemokine binding
Aspect: molecular function
Evidence codes: IBA biological aspect of ancestor; IPI physical interaction

Genes annotated directly (1):
- CCR7 (C-C motif chemokine receptor 7): enables, IPI with UniProtKB:P84444 PMID:9507024; IBA
